# AML193 HAEMATOPOIETIC AND LYMPHOID TISSUE

Organism: Homo sapiens
Source: Enrichr library Cancer Cell Line Encyclopedia
Set type: genes highly expressed in a cancer cell line relative to other lines
Resource: https://portals.broadinstitute.org/ccle/home

Genes (279):
HGF, MNDA, HCK, SLC26A6, DGKZ, RNASE3, LOC100505483, LGALS9, NCF4, LAIR1, BRPF1, ADORA3, CD200R1, CD244, FUT7, CEACAM4, GAPT, AIF1, PRG2, STAC3, LOC144571, AOAH, CST7, ZNF660, EXOSC7,
SLC51A, CFAP46, VSIR, FYB1, SLC2A5, MPO, LOC91149, TMEM71, SLC22A16, PYHIN1, CD247, KCNK4, NKG7, MYO1F, LRRC4, ZKSCAN7, LOC729121, OSBPL7, PIKFYVE, CEBPA, CYSLTR1, TSPAN2, CLEC5A, CD33, TMC8,
TGM5, NME6, C5orf63, IPCEF1, TAGAP, CD93, LILRA2, TMEM217, KIR3DL2, SMG7-AS1, LCP2, FGR, ZNF169, HSPBAP1, ARHGAP9, CPXM1, BPI, ZNF445, TIPE2, RNASE2CP, TSPAN32, IL2RA, LOC401320, CHRM5, NCKAP1L,
DOK2, S100Z, ATG7, ACP3, RAB37, SLCO4C1, ANKRD13D, LOC284998, LOC100652787, CISH, QTGAL, MALRD1, CCL23, RASGRP2, SNX20, JDP2, PIK3R5, GBP5, LPAR4, NFE2, AZI2, GRAMD4, UTS2, ATP8B4, ZNF852,
LOC339524, DACH1, FPR2, TSPOAP1, SYNJ2, MGC12916, ITGAM, CLEC12B, ATG16L2, CCL7, MROCKI, BST1, TYROBP, C2orf80, CYBB, F13A1, ADGRG3, COL23A1, DLGAP3, IL17RA, PLEK, AZU1, ARMH1, TBXAS1, CHCT1,
ENGASE, HELB, HCST, GPSM3, PSTPIP1, APOBR, MATK, COMMD9, DNAJB7, DENND3, SPN, CDADC1, SLC26A8, ABTB1, SLA, C1orf162, LOC100129104, LOC100505797, C3AR1, LRP3, LOXHD1, TFEC, IL6R, CFD, SH3BP1,
RELT, SIGLEC17P, LOC283663, PARVG, FAM124B, TNFSF13B, THEMIS2, PHF7, ENPP6, GIMAP6, SPART-AS1, IRAK3, LRPAP1, HESX1, NMNAT3, CYTH4, KRT77, CACNB4, RNF166, STAR, STXBP5, FLJ30679, CEBPE, AMPD3, DEFA4,
CILP2, NME8, ZCWPW2, RASGRP4, SERPINB10, TEX264, OGG1, ANKRD35, DGKG, OSCAR, VSIG4, CD84, FCN1, CSF3R, FAM78A, TFAP2E, CLEC4D, PNPLA1, NOCT, ZNF438, CD96, CLEC12A, SUCNR1, KCNAB2, ZDHHC3,
LTC4S, LAMP5, CR1, NBEAL2, HMGCLL1, LOC100131096, ADAT2, HK3, MS4A3, ROPN1L, CXCR2, SIRPB1, LOC100506882, APOL4, CD300A, LGALS12, TOGARAM2, MLC1, PLB1, SPI1, LOC643201, PLCH1, GRB2, RNASE2, SAG,
ANKRD55, VPS8, CALHM6, PIWIL4, NRROS, ILDR2, CTSG, GPR84, FMO5, KIAA0930, NXF3, GHRL, PDE6H, SLAMF8, FUT4, C11orf21, TRAV9-2, XK, RNASEH2B, FLJ90757, CD300C, SLC36A1, LYST, RBM19, LOC285084,
GFI1, M1AP, ADCY4, IL18RAP, HNRNPA3P1, LOC100505729, CD69, EIF4E3, MGAM, LOC100506115, PRTN3, SCARNA17, LOC100507642, HPGDS, LTB4R, DOK3, CACNA2D4, PRAM1, GGT5, LOC100272228, OLIG1, PADI4, BIN2, LST1, RASSF4,
MCEMP1, RGS18, DLX4, CD300LF
